negative regulation of T cell proliferation
Homo sapiens, Harmonizome dataset GO Biological Process Annotations 2025

Any process that stops, prevents or reduces the rate or extent of T cell proliferation. (Gene Ontology, GO_0042130)

Link: http://amigo.geneontology.org/amigo/term/GO:0042130
Set type: biological process
Association: gene-biological process associations from curated gene annotations
Measurement: association by literature curation

Genes (40):
LILRB1, LILRB4, LILRB2, CEBPB, CD86, RIPOR2, SCRIB, PLA2G5, IL10, DLG5, GPNMB, PRNP, CR1, PPP1R9B, SDC4, BTLA, CD274, VSIG4, CD80, HLA-G, RC3H1, PDCD1LG2, PLA2G2D, BTN2A2, SFTPD,
FOXP3, IL4I1, TINAGL1, LGALS9, PRKAR1A, TNFRSF14, PLA2G2A, CRTAM, TNFRSF21, HLA-DRB1, GLMN, PLA2G2F, HLA-E, PTPN11, VTCN1
